Organism: Homo sapiens
Source: Harmonizome dataset DisGeNET Gene-Disease Associations
Set type: disease
Association: gene-disease associations curated from genetic association studies
Measurement: genetic association by data aggregation from genome-wide association and other genetic association studies

Genes (210):
ABCG2 ACE ACHE ACP3 AFM AGR2 AGR3 AK6 ALB ANLN APRT ASAP1 ASAP2 ATN1 AURKB BACE2 BAG1 BID BRD3 BRD4 BTBD8 CAMP CAP1 CAT CBLIF
CCDC6 CCL1 CCL2 CCL20 CCL28 CCL4 CCL4L1 CCL4L2 CCL7 CD5L CD80 CDC42 CDK7 CEL CHPT1 CHRM3 COX8A CPZ CRP CSF2 CSH1 CSH2 CTSC CXCL14 CXCL8
CYLD CYP1A2 CYP2E1 DAP DAPK3 DHDDS DHFR DLGAP4 DNASE1 DOCK3 EDNRA EDNRB ELANE ELK3 EPHA3 EPHB1 EPHX2 EPRS1 ERCC8 ERN1 EXOC1 F11 FAR1 FARSA FCGR3A
FER FGF2 FLT3 FLT4 FLVCR1 FN1 FUT2 GDF15 GEN1 GLB1 GLRX5 HACD1 HCCS HIF1A HMOX1 HOXD13 HSPA14 HSPA9 HSPD1 IARS1 IARS2 ICOS IFNG IL17A IL17B
IL1B IL20 IL22 IL4I1 IL6 ITGAM LAGE3 LNPEP LOC101929726 LTB4R LYPD4 LYZ MAU2 MAVS MBL2 ME1 MED1 MFAP1 MKS1 MLIP MMP2 MMP9 MRPS30 MRTFA MSC
MSRA MTPAP MUC5AC NBEAL1 NFKB1 NHS NLRP3 NOS3 NR4A1 NUCB1 NUDT11 OSBP2 PADI4 PAEP PAPOLA PARP9 PCP4 PDAP1 PEBP1 PER2 PGP PKD1 PKD2L1 PLG PLK4
PMEL POMC POT1 PPBP PRKCD PTCRA PYCARD RARB RECK REG3A RHOF RMC1 RNF34 RTN3 SAFB SCAF11 SEA SERPINB6 SERPINF2 SFTPA1 SFTPA2 SIPA1 SLC17A5 SLC25A31 SLC27A5
SLC6A2 SLC9A6 SMN1 SMN2 SMOX SORBS1 SPG7 SPRR2A ST8SIA4 STAR STIL SULT1A1 SUMF2 TFPI TGFBR1 TGM2 TIMM8A TKTL1 TLR2 TLR9 TNF TNMD TOP2A TSHZ1 TSPO
TST TTI1 TUSC2 TWIST2 TXNDC12 TYMS VWF XYLT2 ZDHHC16 ZGPAT

Gene list: Mrsa - Methicillin Resistant Staphylococcus Aureus Infection
Link: https://www.disgenet.org/browser/0/1/0/C0343401
